microRNA set: CCDC83
Species: Homo sapiens
Database: miEAA, miRTarBase mature

microRNAs (22):
hsa-miR-16-5p hsa-miR-374b-3p hsa-miR-7153-5p hsa-miR-4524a-5p hsa-miR-107 hsa-miR-146b-5p hsa-miR-497-5p hsa-miR-511-5p hsa-miR-424-5p hsa-miR-15a-5p hsa-miR-103a-3p hsa-miR-6838-5p hsa-miR-4524b-5p hsa-miR-589-5p hsa-miR-6830-3p hsa-miR-654-3p hsa-miR-503-5p hsa-miR-195-5p hsa-miR-4773 hsa-miR-646 hsa-miR-15b-5p hsa-miR-146a-5p
